GOBP_NEGATIVE_REGULATION_OF_INTERLEUKIN_2_PRODUCTION
Mus musculus, MSigDB 2026.2.Mm, GO biological process

negative regulation of interleukin-2 production

Exact source: GO:0032703

Members (26):
- Vsig4 (V-set and immunoglobulin domain containing 4)
- Ezr (ezrin)
- Prnp (prion protein)
- Sftpd (surfactant associated protein D)
- Foxp3 (forkhead box P3)
- Zfp36 (zinc finger protein 36)
- Cd276 (CD276 antigen)
- Ptprc (protein tyrosine phosphatase receptor type C)
- Tnfaip3 (tumor necrosis factor, alpha-induced protein 3)
- Xcl1 (chemokine (C motif) ligand 1)
- Hdac7 (histone deacetylase 7)
- Homer3 (homer scaffolding protein 3)
- Nav3 (neuron navigator 3)
- Havcr2 (hepatitis A virus cellular receptor 2)
- Lag3 (lymphocyte-activation gene 3)
- Gpr174 (G protein-coupled receptor 174)
- Gata3 (GATA binding protein 3)
- Nr1h4 (nuclear receptor subfamily 1, group H, member 4)
- Homer2 (homer scaffolding protein 2)
- Tbx21 (T-box 21)
- Nod2 (nucleotide-binding oligomerization domain containing 2)
- Kat5 (K(lysine) acetyltransferase 5)
- Ceacam1 (CEA cell adhesion molecule 1)
- Cd34 (CD34 antigen)
- Laptm5 (lysosomal-associated protein transmembrane 5)
- Il20rb (interleukin 20 receptor beta)
